Organism: Homo sapiens
Source: Gene Ontology annotations
Aspect: biological process
Evidence codes: IDA direct assay; IEA electronic annotation; IMP mutant phenotype; ISS sequence or structural similarity

Genes annotated directly (10):
- BMP2 (bone morphogenetic protein 2): involved in, IDA PMID:18184661
- HEY1 (hes related family bHLH transcription factor with YRPW motif 1): involved in, ISS
- HEY2 (hes related family bHLH transcription factor with YRPW motif 2): involved in, ISS; IEA
- HEYL (hes related family bHLH transcription factor with YRPW motif like): involved in, ISS; IEA
- NOTCH1 (notch receptor 1): involved in, ISS; IEA
- OLFM1 (olfactomedin 1): involved in, ISS
- TBX3 (T-box transcription factor 3): involved in, IMP PMID:22130515
- TGFB2 (transforming growth factor beta 2): involved in, IDA PMID:10092230
- TGFBR1 (transforming growth factor beta receptor 1): involved in, ISS
- TGFBR3 (transforming growth factor beta receptor 3): involved in, IDA PMID:18184661

Further genes annotated to more specific terms (11):
- FGF8 (fibroblast growth factor 8)
- MIR21 (microRNA 21)
- HAS2 (hyaluronan synthase 2)
- SNAI2 (snail family transcriptional repressor 2)
- SMAD4 (SMAD family member 4)
- SNAI1 (snail family transcriptional repressor 1)
- PDCD4 (programmed cell death 4)
- RBPJ (recombination signal binding protein for immunoglobulin kappa J region)
- EFNA1 (ephrin A1)
- ENG (endoglin)
- SPRY1 (sprouty RTK signaling antagonist 1)

GO term: cardiac epithelial to mesenchymal transition
A transition where a cardiac epithelial cell loses apical/basolateral polarity, severs intercellular adhesive junctions, degrades basement membrane components and becomes a migratory mesenchymal cell.
Identifier: GO:0060317
Synonyms: heart epithelial to mesenchymal transition
Parent terms: is a epithelial to mesenchymal transition; part of heart morphogenesis
Child terms with annotated genes: epithelial to mesenchymal transition involved in endocardial cushion formation (9); epithelial to mesenchymal transition involved in cardiac fibroblast development (3); endocardial cushion to mesenchymal transition (2)
